negative regulation of regulatory T cell differentiation (GO:0045590)
Homo sapiens, miEAA, GO Annotations indirect mature

microRNAs (109):
hsa-miR-1277-5p, hsa-miR-6836-5p, hsa-miR-6769a-5p, hsa-miR-762, hsa-miR-6073, hsa-miR-362-3p, hsa-miR-4700-5p, hsa-miR-301b-3p, hsa-miR-3126-5p, hsa-miR-296-3p, hsa-miR-5001-5p, hsa-miR-502-5p, hsa-miR-320a-3p, hsa-miR-6769b-5p, hsa-miR-6763-5p, hsa-miR-654-5p, hsa-miR-1343-5p, hsa-miR-4638-5p, hsa-miR-1234-3p, hsa-miR-6862-5p, hsa-miR-320d, hsa-miR-4489, hsa-miR-640, hsa-miR-378a-5p, hsa-miR-4763-3p,
hsa-miR-4505, hsa-miR-3166, hsa-miR-20b-3p, hsa-miR-7845-5p, hsa-miR-190a-3p, hsa-miR-125a-3p, hsa-miR-454-3p, hsa-miR-1229-3p, hsa-miR-6869-5p, hsa-miR-4429, hsa-miR-6825-5p, hsa-miR-541-3p, hsa-miR-608, hsa-miR-320c, hsa-miR-764, hsa-miR-4303, hsa-miR-4283, hsa-miR-6821-3p, hsa-miR-6893-5p, hsa-miR-193a-3p, hsa-miR-4731-5p, hsa-miR-6873-5p, hsa-miR-4651, hsa-miR-3666, hsa-miR-1207-5p,
hsa-miR-130a-3p, hsa-miR-4456, hsa-miR-939-5p, hsa-miR-4667-5p, hsa-miR-92b-3p, hsa-miR-603, hsa-miR-142-3p, hsa-miR-93-5p, hsa-miR-4492, hsa-miR-301a-3p, hsa-miR-8485, hsa-miR-3941, hsa-miR-3150a-3p, hsa-miR-383-5p, hsa-miR-130b-3p, hsa-miR-9-3p, hsa-miR-6782-5p, hsa-miR-6824-5p, hsa-miR-143-5p, hsa-miR-6766-5p, hsa-miR-6790-3p, hsa-miR-605-3p, hsa-miR-17-5p, hsa-miR-92a-2-5p, hsa-miR-23a-3p,
hsa-miR-1324, hsa-miR-3924, hsa-miR-940, hsa-miR-5011-5p, hsa-miR-5787, hsa-miR-8089, hsa-miR-7107-5p, hsa-miR-6499-3p, hsa-miR-4253, hsa-miR-329-3p, hsa-miR-4682, hsa-miR-4468, hsa-miR-320b, hsa-miR-6808-5p, hsa-miR-3934-5p, hsa-miR-193b-3p, hsa-miR-1307-3p, hsa-miR-6756-5p, hsa-miR-155-5p, hsa-miR-4278, hsa-miR-3175, hsa-miR-92a-3p, hsa-miR-4295, hsa-miR-4498, hsa-miR-3182,
hsa-miR-124-3p, hsa-miR-6875-5p, hsa-miR-6132, hsa-miR-3714, hsa-miR-4671-3p, hsa-miR-3151-5p, hsa-miR-4761-3p, hsa-miR-6789-5p, hsa-miR-185-3p
